Set: Coxsackievirus A12 2C protein
Species: Homo sapiens
Database: Enrichr library Virus-Host PPI P-HIPSTer 2020
Set type: human proteins that interact, or are predicted to interact, with a virus or viral protein
Resource: http://phipster.org/

Genes (18):
- PSMC6 (proteasome 26S subunit, ATPase 6)
- SRC (SRC proto-oncogene, non-receptor tyrosine kinase)
- GRB2 (growth factor receptor bound protein 2)
- PSMC4 (proteasome 26S subunit, ATPase 4)
- PAICS (phosphoribosylaminoimidazole carboxylase and phosphoribosylaminoimidazolesuccinocarboxamide synthase)
- TK1 (thymidine kinase 1)
- TERF1 (telomeric repeat binding factor 1)
- BRCA1 (BRCA1 DNA repair associated)
- FN1 (fibronectin 1)
- ATM (ATM serine/threonine kinase)
- PSMC1 (proteasome 26S subunit, ATPase 1)
- PSMC2 (proteasome 26S subunit, ATPase 2)
- RAD23B (RAD23 nucleotide excision repair protein B)
- STAT1 (signal transducer and activator of transcription 1)
- STAT3 (signal transducer and activator of transcription 3)
- TERF2 (telomeric repeat binding factor 2)
- TAP2 (transporter 2, ATP binding cassette subfamily B member)
- VCP (valosin containing protein)
